pectoral girdle skeleton
Mus musculus, Alliance of Genome Resources curated wild-type expression

Identifier: EMAPA:35669
Parent terms: part of thoracic segment skeleton
Child terms with annotated genes: clavicle (406); scapula (288)
Aspect: anatomical structure
Further genes annotated only to more specific terms: 573

Genes expressed here (1):
- Ccn1 (cellular communication network factor 1): (TS23, RNA in situ) PMID:1419914
